# Lactotropes, Pituitary

Organism: Rattus norvegicus
Source: singleCellBase
Tissue: Pituitary

Markers, PMID 31620083 (5):
Prf, Scg2, Chgb, Uchl1, Resp18

Papers: Cell Type- and Sex-DependentTranscriptome Profiles of RatAnterior Pituitary Cells
